Organism: Homo sapiens
Source: miEAA, miRTarBase mature

microRNAs (22):
hsa-miR-4510 hsa-miR-6876-5p hsa-miR-6856-5p hsa-miR-4739 hsa-miR-7106-5p hsa-miR-766-5p hsa-miR-4786-5p hsa-miR-3926 hsa-miR-3202 hsa-miR-6133 hsa-miR-4476 hsa-miR-1321 hsa-miR-6129 hsa-miR-6873-5p hsa-miR-548s hsa-miR-4311 hsa-miR-6127 hsa-miR-6849-3p hsa-miR-6130 hsa-miR-3190-5p hsa-miR-4756-5p hsa-miR-6758-5p

microRNA set: MAG
